Disease: non-syndromic X-linked intellectual disability 107
Species: Rattus norvegicus
Database: Rat Genome Database disease ontology annotations
Description: A non-syndromic X-linked intellectual disability characterized by mild to moderate intellectual disability that has material basis in heterozygous or hemizygous mutation in CXorf56 on chromosome Xq24.
Identifier: DOID:0112054
Synonyms: INTELLECTUAL DISABILITY, X-LINKED 107; MRX107; XLID107; X-linked intellectual developmental disorder 107; X-linked mental retardation 107
Parent terms: is a non-syndromic X-linked intellectual disability; is a X-linked dominant disease
Evidence codes: ISO sequence orthology

Genes annotated directly (1):
- Steep1 (STING1 ER exit protein 1): ISO from OMIM
